Disease: renal hypertension
Species: Xenopus tropicalis
Database: Alliance of Genome Resources disease annotations
Description: Persistent high BLOOD PRESSURE due to KIDNEY DISEASES, such as those involving the renal parenchyma, the renal vasculature, or tumors that secrete RENIN.
Identifier: DOID:1073
Parent terms: is a secondary hypertension; is a kidney disease
Child terms with annotated genes: malignant hypertensive renal disease (3); benign hypertensive renal disease (1); nephrosclerosis (5); renovascular hypertension (38)
Evidence codes: IEA electronic annotation

Associated genes (38):
- cat (catalase, gene 1): implicated via orthology, IEA based on Cat (Rno)
- MGC69353 (cytochrome p450 related MGC69353): implicated via orthology, IEA based on CYP2C8 (Hsa)
- LOC101730495 (C-reactive protein): marker via orthology, IEA based on Crp (Rno)
- nos2 (nitric oxide synthase 2): implicated via orthology, IEA based on Nos2 (Rno)
- nppa (natriuretic peptide A): implicated via orthology, IEA based on NPPA (Hsa) | marker via orthology, IEA based on NPPA (Hsa), Nppa (Rno)
- mmp2 (matrix metallopeptidase 2): implicated via orthology, IEA based on Mmp2 (Rno)
- MGC108147 (MGC108147 protein): marker via orthology, IEA based on Crp (Rno)
- tnf (tumor necrosis factor): marker via orthology, IEA based on Tnf (Rno)
- il6 (interleukin 6): marker via orthology, IEA based on Il6 (Rno)
- LOC100487769 (C-reactive protein): marker via orthology, IEA based on Crp (Rno)
- apcs.3 (amyloid P component, serum gene 1): marker via orthology, IEA based on Crp (Rno)
- crp.1 (C-reactive protein, pentraxin-related, gene 1): marker via orthology, IEA based on Crp (Rno)
- LOC100494645 (C-reactive protein): marker via orthology, IEA based on Crp (Rno)
- agtr1 (angiotensin II receptor type 1): marker via orthology, IEA based on Agtr1a (Rno)
- crp.2 (C-reactive protein, pentraxin-related, gene 2): marker via orthology, IEA based on Crp (Rno)
- cat.3 (catalase, gene 3): implicated via orthology, IEA based on Cat (Rno)
- LOC100489587 (C-reactive protein): marker via orthology, IEA based on Crp (Rno)
- LOC116408897 (collagenase 3-like): marker via orthology, IEA based on Mmp7 (Rno)
- cat.2 (catalase, gene 2): implicated via orthology, IEA based on Cat (Rno)
- timp4 (TIMP metallopeptidase inhibitor 4): marker via orthology, IEA based on Timp4 (Rno)
- LOC100489659 (C-reactive protein): marker via orthology, IEA based on Crp (Rno)
- LOC100490829 (C-reactive protein): marker via orthology, IEA based on Crp (Rno)
- LOC100495918 (C-type natriuretic peptide 1): marker via orthology, IEA based on NPPB (Hsa)
- mmp9.2 (matrix metallopeptidase 9 gene 2): implicated via orthology, IEA based on Mmp9 (Rno)
- LOC105945483 (cytochrome P450 2J6): implicated via orthology, IEA based on CYP2J2 (Hsa)
- LOC116408605 (interstitial collagenase-like): marker via orthology, IEA based on Mmp7 (Rno)
- hmox1 (heme oxygenase 1): implicated via orthology, IEA based on Hmox1 (Rno)
- XB5886928 (uncharacterized XB5886928): marker via orthology, IEA based on Crp (Rno)
- LOC101731804 (collagenase 3-like): marker via orthology, IEA based on Mmp7 (Rno)
- cdkn1a (cyclin-dependent kinase inhibitor 1A): marker via orthology, IEA based on Cdkn1a (Rno)
- mmp7 (matrix metallopeptidase 7): marker via orthology, IEA based on Mmp7 (Rno)
- LOC108644479 (C-reactive protein): marker via orthology, IEA based on Crp (Rno)
- apcs.2 (amyloid P component, serum, gene 2): marker via orthology, IEA based on Crp (Rno)
- XB5810166 (uncharacterized XB5810166): marker via orthology, IEA based on Crp (Rno)
- hspa8 (heat shock protein family A (Hsp70) member 8): implicated via orthology, IEA based on HSPA8 (Hsa)
- LOC100489750 (C-reactive protein): marker via orthology, IEA based on Crp (Rno)
- LOC116408899 (collagenase 3-like): marker via orthology, IEA based on Mmp7 (Rno)
- nos3 (nitric oxide synthase 3): implicated via orthology, IEA based on Nos3 (Rno)

Further genes annotated to more specific terms (42):
- ace (angiotensin I converting enzyme)
- ace2 (angiotensin converting enzyme 2)
- adm (adrenomedullin)
- adrb1 (adrenoceptor beta 1)
- agtr2 (angiotensin II receptor type 2)
- avpr1a (arginine vasopressin receptor 1A)
- camk2d (calcium/calmodulin dependent protein kinase (CaM kinase) II delta)
- ccnd2 (cyclin D2)
- ctsg (cathepsin G)
- cxcl10 (C-X-C motif chemokine ligand 10)
- cxcl9 (C-X-C motif chemokine ligand 9)
- cxcr3.2 (C-X-C motif chemokine receptor 3 gene 2)
- dyrk1a (dual specificity tyrosine-(Y)-phosphorylation regulated kinase 1A)
- eif4g2 (eukaryotic translation initiation factor 4 gamma, 2)
- epx (eosinophil peroxidase)
- fn1 (fibronectin 1)
- g6pd (glucose-6-phosphate dehydrogenase)
- gja1 (gap junction protein alpha 1)
- gja5 (gap junction protein alpha 5)
- hdac8 (histone deacetylase 8)
- lama2 (laminin subunit alpha 2)
- LOC100488536 (hepatitis A virus cellular receptor 1 homolog)
- LOC100497196 (prolactin)
- LOC101732468 (hepatitis A virus cellular receptor 1 homolog)
- map3k7 (mitogen-activated protein kinase kinase kinase 7)
- mpo (myeloperoxidase)
- mthfr (methylenetetrahydrofolate reductase (NAD(P)H))
- nherf1 (NHERF family PDZ scaffold protein 1)
- nos1 (nitric oxide synthase 1)
- pdgfa (platelet derived growth factor subunit A)
- prkg2 (protein kinase cGMP-dependent 2)
- prl (prolactin, gene 1)
- prl.2 (prolactin, gene 2)
- ptgds (prostaglandin D2 synthase)
- ptger3 (prostaglandin E receptor 3)
- ptgs1 (prostaglandin-endoperoxide synthase 1)
- rela (RELA proto-oncogene, NF-kB subunit)
- ren (renin)
- slc9a1 (solute carrier family 9 member 1)
- slc9a3 (solute carrier family 9 member A3)
- srsf1 (serine/arginine-rich splicing factor 1)
- timd4 (T cell immunoglobulin and mucin domain containing 4)
